Compound: Dronabinol
Species: Homo sapiens
Database: DSigDB
Evidence: approved drug, PubChem bioassay activity

Targets (7):
- CNR2 (cannabinoid receptor 2): EC50 0.0015 uM; Ki 0.0033 uM; IC50 0.0095 uM; Ki 0.024 uM
- GPR55 (G protein-coupled receptor 55): IC50 14.2 uM
- CYP19A1 (cytochrome P450 family 19 subfamily A member 1)
- GPR18 (G protein-coupled receptor 18): EC50 4.61 uM
- TDP1 (tyrosyl-DNA phosphodiesterase 1): Potency 21.136 uM
- AHR (aryl hydrocarbon receptor): AhR Potency (uM) 7.94208 uM; Potency 9.4392 uM
- CNR1 (cannabinoid receptor 1): IC50 0.0028 uM; Ki 0.0029 uM; Ki 0.00388 uM; Ki 0.01 uM
